Gene list: Duodenal Cancer
Species: Homo sapiens
Database: Harmonizome dataset DisGeNET Gene-Disease Associations
Link: https://www.disgenet.org/browser/0/1/0/C0541912
Set type: disease
Association: gene-disease associations curated from genetic association studies
Measurement: genetic association by data aggregation from genome-wide association and other genetic association studies

Genes (8):
- KRAS (KRas proto-oncogene, GTPase)
- ERBB2 (erb-b2 receptor tyrosine kinase 2)
- MSH2 (mutS homolog 2)
- MDK (midkine)
- JAK2 (Janus kinase 2)
- PMS2 (PMS1 homolog 2, mismatch repair system component)
- MUTYH (mutY DNA glycosylase)
- APC (APC regulator of Wnt signaling pathway)
